Organism: Homo sapiens
Source: Enrichr library Virus-Host PPI P-HIPSTer 2020
Set type: human proteins that interact, or are predicted to interact, with a virus or viral protein
Resource: http://phipster.org/

Genes (23):
ATM BAG3 BRCA1 CD8A CTNNB1 ELAVL1 EP300 FN1 GRB2 ITGA4 SFN SRC STAT1 STAT3 TARS1 TRAF2 VCAM1 YWHAB YWHAE YWHAG YWHAH YWHAQ YWHAZ

Gene list: Sindbis virus capsid (c) protein
